Organism: Bos taurus
Source: Gene Ontology annotations
Aspect: biological process
Evidence codes: IEA electronic annotation

Genes annotated directly (3):
- BICD1 (BICD cargo adaptor 1): involved in, IEA
- BICD2 (BICD cargo adaptor 2): involved in, IEA
- MREG (melanoregulin): involved in, IEA

GO term: minus-end-directed organelle transport along microtubule
The directed movement of an organelle towards the minus end of a microtubule, mediated by motor proteins. This process begins with the attachment of an organelle to a microtubule, and ends when the organelle reaches its final destination.
Identifier: GO:0072385
Synonyms: microtubule minus-end-directed organelle localization
Parent terms: is a organelle transport along microtubule
